Factor: ELK4 (ETS transcription factor ELK4) (part 2 of 3)
Species: Homo sapiens
Database: GTRD 20.06
Method: at least one ChIP-seq meta-cluster of the factor in the promoter, -1000 to +100 bp from the transcription start site

Bound genes, continued:
ENSG00000263307, ENSG00000263370, ENSG00000263709, ENSG00000263809, ENSG00000263963, ENSG00000264187, ENSG00000264545, ENSG00000264772, ENSG00000264845, ENSG00000264920, ENSG00000265451, ENSG00000265818, ENSG00000266904, ENSG00000266959, ENSG00000267001, ENSG00000267022, ENSG00000267059, ENSG00000267120, ENSG00000267140, ENSG00000267144, ENSG00000267179, ENSG00000267188, ENSG00000267261, ENSG00000267278, ENSG00000267282,
ENSG00000267322, ENSG00000267332, ENSG00000267334, ENSG00000267360, ENSG00000267395, ENSG00000267422, ENSG00000267475, ENSG00000267477, ENSG00000267552, ENSG00000267581, ENSG00000267598, ENSG00000267699, ENSG00000267764, ENSG00000267852, ENSG00000267986, ENSG00000268107, ENSG00000268133, ENSG00000268173, ENSG00000268186, ENSG00000268364, ENSG00000268400, ENSG00000268750, ENSG00000268790, ENSG00000268858, ENSG00000268889,
ENSG00000269019, ENSG00000269038, ENSG00000269054, ENSG00000269145, ENSG00000269307, ENSG00000269388, ENSG00000269403, ENSG00000269533, ENSG00000269590, ENSG00000269646, ENSG00000269749, ENSG00000269859, ENSG00000270136, ENSG00000270316, ENSG00000270604, ENSG00000270673, ENSG00000271040, ENSG00000271200, ENSG00000271332, ENSG00000271361, ENSG00000271380, ENSG00000271538, ENSG00000271680, ENSG00000271741, ENSG00000271784,
ENSG00000271855, ENSG00000271918, ENSG00000271991, ENSG00000272086, ENSG00000272104, ENSG00000272146, ENSG00000272162, ENSG00000272172, ENSG00000272273, ENSG00000272277, ENSG00000272410, ENSG00000272524, ENSG00000272525, ENSG00000272617, ENSG00000272647, ENSG00000272662, ENSG00000272677, ENSG00000272721, ENSG00000272741, ENSG00000272752, ENSG00000272822, ENSG00000272869, ENSG00000272888, ENSG00000272894, ENSG00000272994,
ENSG00000273004, ENSG00000273009, ENSG00000273015, ENSG00000273129, ENSG00000273154, ENSG00000273155, ENSG00000273269, ENSG00000273297, ENSG00000273299, ENSG00000273331, ENSG00000273345, ENSG00000273432, ENSG00000273654, ENSG00000273674, ENSG00000273812, ENSG00000274259, ENSG00000274322, ENSG00000274430, ENSG00000274605, ENSG00000274760, ENSG00000274922, ENSG00000275038, ENSG00000275294, ENSG00000275674, ENSG00000275784,
ENSG00000276302, ENSG00000276784, ENSG00000277142, ENSG00000277502, ENSG00000277599, ENSG00000277602, ENSG00000278013, ENSG00000278026, ENSG00000278050, ENSG00000278144, ENSG00000278388, ENSG00000278877, ENSG00000278922, ENSG00000278952, ENSG00000278977, ENSG00000279029, ENSG00000279114, ENSG00000279140, ENSG00000279257, ENSG00000279407, ENSG00000279422, ENSG00000279430, ENSG00000279446, ENSG00000279450, ENSG00000279491,
ENSG00000279590, ENSG00000279613, ENSG00000279691, ENSG00000279840, ENSG00000279865, ENSG00000279901, ENSG00000279988, ENSG00000280161, ENSG00000280277, ENSG00000280326, ENSG00000280331, ENSG00000280367, ENSG00000280426, ENSG00000280671, ENSG00000280893, ENSG00000281010, ENSG00000281311, ENSG00000281501, ENSG00000282836, ENSG00000282907, ENSG00000283208, ENSG00000283352, ENSG00000283515, ENSG00000283549, ENSG00000283563,
ENSG00000283590, ENSG00000283635, ENTPD1-AS1, ENTPD3-AS1, ENTPD7, ENTR1, ENY2, EOGT, EOLA1, EOLA1-DT, EOLA2, EOLA2-DT, EP300, EP400P1, EPB41L4B, EPB41L5, EPCIP-AS1, EPDR1, EPGN, EPM2AIP1, EPN1, EPOR, EPS8, EPS8L1, ERAP1,
ERBB2, ERBIN, ERC1, ERCC1, ERCC3, ERCC5, ERCC6L2, ERCC6L2-AS1, ERG28, ERGIC2, ERGIC3, ERH, ERI1, ERI2, ERICH1, ERLIN1, ERLIN2, ERMARD, ERMP1, ERP29, ERP44, ERVK3-1, ESCO1, ESCO2, ESF1,
ESR2, ESYT1, ESYT2, ESYT3, ETAA1, ETF1, ETFA, ETFBKMT, ETFRF1, ETS2, ETV3, ETV5, ETV6, EXD1, EXD2, EXD3, EXO1, EXOC1, EXOC2, EXOC3, EXOC4, EXOC5, EXOC6B, EXOC7, EXOSC1,
EXOSC3, EXOSC4, EXOSC5, EXOSC6, EXT1, EXTL2, EXTL3, EXTL3-AS1, EYA3, F12, F2, F8, FAABTP, FAAP100, FAAP20, FAAP24, FADD, FADS1, FADS2, FAF1, FAF2, FAM110C, FAM111A, FAM114A2, FAM117A,
FAM117B, FAM120AOS, FAM120B, FAM131B-AS2, FAM13A, FAM149B1, FAM156A, FAM161B, FAM168A, FAM174A, FAM174A-DT, FAM174C, FAM187A, FAM199X, FAM219A, FAM21EP, FAM222B, FAM227B, FAM228B, FAM234A, FAM32A, FAM3A, FAM50B, FAM76B, FAM81A,
FAM86C2P, FAM86HP, FAM8A1, FAM91A1, FAM9B, FANCD2, FANCG, FANCI, FANCL, FANCM, FANK1, FARSA, FARSB, FASTKD1, FASTKD2, FASTKD4, FASTKD5, FBH1, FBL, FBLIM1, FBRS, FBXL12, FBXL17, FBXL18, FBXL19,
FBXL5, FBXL6, FBXL9P, FBXO22, FBXO25, FBXO28, FBXO31, FBXO33, FBXO34, FBXO34-AS1, FBXO36, FBXO38, FBXO45, FBXO46, FBXO5, FBXO8, FBXO9, FBXW11, FBXW2, FBXW5, FBXW7, FBXW8, FBXW9, FCF1, FCHSD2,
FCSK, FDPS, FDX2, FDXACB1, FDXR, FEM1A, FEM1B, FEN1, FERRY3, FGF18, FGF7, FGFR1OP2, FHAD1, FHL2, FIBCD1, FIBP, FICD, FIG4, FIRRE, FIRRM, FIS1, FITM2, FIZ1, FKBP14, FKBP15,
FKBP1A, FKBP2, FKBP3, FKBP8, FLAD1, FLCN, FLJ33534, FLJ38576, FLOT1, FLOT2, FLVCR1, FLVCR1-DT, FMC1, FMC1-LUC7L2, FMN2P1, FMO4, FMO5, FNBP4, FNTA, FO704657.1, FOS, FOSB, FOSL1, FOXA3, FOXJ3,
FOXK2, FOXL1, FOXN2, FOXRED1, FPGS, FPGT, FPGT-TNNI3K, FRA10AC1, FRG1, FRG1-DT, FRG1HP, FRMD6, FRRS1, FRS2, FRYL, FSAF1, FSCN2, FSIP1, FTH1, FTO, FTSJ1, FUBP1, FUBP3, FUNDC2, FYTTD1,
FZD1, FZD4, FZD4-DT, FZD7, FZR1, G2E3, G3BP2, G6PC3, G6PD, GABPA, GABPB2, GACAT2, GADD45A, GADD45GIP1, GAK, GALE, GALK2, GALNT12, GALNT2, GALT, GANC, GAPDH, GAPVD1, GAR1, GAR1-DT,
GARIN5A, GARRE1, GARS1, GART, GAS1RR, GAS5, GATAD1, GATAD2A, GATB, GATM, GBA1, GBA1LP, GBA2, GBP2, GCAT, GCC2, GCDH, GCFC2, GCN1, GCOM1, GCSH, GDAP1, GDAP2, GDF15, GDF5,
GDF9, GDI2, GEMIN2, GEMIN6, GEMIN7, GEMIN8, GEN1, GET3, GFI1B, GFM1, GFM2, GFOD2, GFOD3P, GFUS, GGA1, GGA3, GGACT, GGCX, GGNBP2, GGPS1, GHDC, GHITM, GHRHR, GID8, GIHCG,
GIN1, GINS2, GINS3, GINS4, GIPC2, GIT2, GJB3, GJC2, GLB1L, GLE1, GLI1, GLI4, GLMP, GLRX3, GLRX5, GLUD1P2, GLUD1P3, GLYCTK, GMCL1, GMEB1, GMFB, GMIP, GMPR2, GMPS, GNA12,
GNA13, GNA15-DT, GNAI2, GNAI3, GNB1L, GNB2, GNE, GNL2, GNL3L, GNPAT, GNPDA2, GNPNAT1, GNPTG, GNS, GOLGA1, GOLGA2, GOLGA3, GOLGA5, GOLGA7, GOLGA8B, GOLGB1, GOLIM4, GOLM2, GOLPH3, GOLPH3L,
GOLT1B, GON4L, GON7, GORAB, GORAB-AS1, GORASP2, GOSR1, GOSR2, GPAA1, GPANK1, GPATCH11, GPATCH2, GPATCH2L, GPATCH4, GPATCH8, GPBP1L1, GPI, GPN1, GPN2, GPR107, GPR108, GPR137, GPR155, GPR180, GPRC5A,
GPRC5C, GPS1, GPS2, GPSM3, GPX1, GPX4, GRAMD1B, GRAMD2B, GRB2, GRIK1-AS3, GRIPAP1, GRK4, GRK6, GRN, GRPEL2, GRPR, GRWD1, GSE1, GSPT1, GSS, GSTA4, GSTCD, GSTK1, GSTZ1, GTF2A1,
GTF2A2, GTF2B, GTF2F1, GTF2H1, GTF2H2C, GTF2H3, GTF2H4, GTF2IRD1P1, GTF2IRD2B, GTF3C1, GTF3C2, GTF3C2-AS2, GTF3C3, GTF3C4, GTPBP2, GTPBP3, GTPBP4, GTPBP6, GTPBP8, GTSE1, GTSE1-DT, GUCD1, GUF1, GUK1, GUSBP1,
GVQW3, GXYLT1, GYG2, GYS1, GZF1, H1-4, H2AC12, H2AC20, H2AC21, H2AC25, H2AC6, H2AC8, H2AX, H2BC12, H2BC20P, H2BC21, H2BC26, H2BC4, H2BC9, H3-3B, H3C7, H4C16, H4C8, H6PD, HACD1,
HACL1, HADHA, HADHB, HAL, HARS1, HARS2, HAS3, HASPIN, HAUS2, HAUS5-DT, HAUS8, HAVCR2, HAX1, HBP1, HCFC1, HCG18, HCG20, HCG27, HCP5, HDAC1, HDAC5, HDAC7, HDAC8, HDGF, HDHD2,
HEATR1, HEATR5B, HECTD1, HECTD4, HELB, HELQ, HEMK1, HERPUD1, HERPUD2, HERPUD2-AS1, HES1, HEXA, HEXA-AS1, HEXB, HEXIM1, HEXIM2, HGH1, HGS, HIBCH, HID1, HIF1AN, HIGD2A, HIGD2B, HIKESHI, HINT1,
HIPK1, HIPK1-AS1, HIRA, HIRIP3, HIST1H3B, HIST2H2AA3, HIVEP1, HJURP, HK2, HLA-DMA, HLA-E, HLCS-AS1, HM13, HMBOX1, HMBS, HMG20A, HMGA1, HMGB1, HMGN2, HMGN4, HMGXB3, HMMR, HMOX2, HMX3, HNRNPA0,
HNRNPA1, HNRNPA3, HNRNPC, HNRNPD, HNRNPDL, HNRNPF, HNRNPLL, HNRNPR, HNRNPRP2, HNRNPUL1, HNRNPUL2, HNRNPUL2-BSCL2, HOMER1, HOMER2, HOMER3, HOOK2, HOXA5, HOXC13-AS, HOXC9, HPF1, HPS1, HPS3, HPS5, HPS6, HPSE,
HRH1, HRK, HROB, HS1BP3, HS2ST1, HSBP1, HSD11B1L, HSD17B8, HSD3B7, HSF1, HSP90AA1, HSPA14, HSPA1B, HSPA1L, HSPA4, HSPA5, HSPA5-DT, HSPA8, HSPA9, HSPB1, HSPB6, HSPBAP1, HSPBP1, HSPD1, HSPE1,
HSPE1-MOB4, HSPH1, HTATSF1, HTD2, HTRA2, HUS1, HUWE1, HYCC2, HYI, HYOU1, HYPK, IARS1, IBA57, IBA57-DT, ICA1L, ICAM1, ICAM3, ICAM4-AS1, ICAM5, ICE1, ICE2, ID1, ID2, IDH3A, IDH3B,
IDH3G, IDI1, IDNK, IER2, IFI16, IFI27L1, IFIT1, IFITM2, IFRD1, IFT140, IFT20, IFT22, IFT38, IFT52, IFT56, IFT70A, IFT74, IFT80, IFT81, IFT88, IFTAP, IGDCC4, IGF1R, IGFLR1, IGHMBP2,
IK, IKBKE, IKBKG, IKZF4, IL15, IL17RC, IL1RAP, IL23A, IL5, IL5RA, IL6ST-DT, ILF3, ILF3-DT, ILK, IMMT, IMP3, IMP4, IMPA1, IMPDH1, IMPDH2, INAFM1, INCENP, ING1, ING4, ING5,
INKA2, INO80, INO80B, INO80B-WBP1, INO80C, INO80E, INPP1, INPP5K, INPPL1, INSIG2, INSYN2B, INTS1, INTS12, INTS13, INTS14, INTS2, INTS3, INTS4, INTS5, INTS6, INTS6-AS1, INTS7, INTS8, INTS9, INVS,
IP6K2, IPO13, IPO4, IPO7, IPO8, IPPK, IQANK1, IQCH, IQCH-AS1, IQCK, IQGAP1, IQGAP3, IQSEC1, IRAK4, IREB2, IRF2BP1, IRF2BPL, IRF3, IRGQ, IRX3, ISCA1, ISG20, ISG20L2, ISOC2, ISY1,
ISY1-RAB43, ITCH, ITFG1, ITFG2, ITGA7, ITGAE, ITGB1, ITGB1-DT, ITGB1BP1, ITGB2, ITGB3BP, ITGB5, ITK, ITPA, ITPR1, ITPR1-DT, ITPRIP, IVNS1ABP, IWS1, JAGN1, JKAMP, JMJD4, JMJD6, JMJD8, JOSD1,
JOSD2, JPX, JRK, JRKL, JTB, JUN, JUNB, KANSL1, KANSL2, KANSL3, KANTR, KARS1, KAT2B, KAT5, KAT6A, KAT6B, KAT7, KATNA1, KATNB1, KATNIP, KAZALD1, KAZALD1-DT, KBTBD2, KBTBD4, KCNAB2,
KCNB1, KCNJ11, KCNK1, KCTD10, KCTD11, KCTD13, KCTD16, KCTD18, KCTD2, KCTD21, KCTD21-AS1, KCTD5, KDM1A, KDM1B, KDM2A, KDM3A, KDM4C, KDM4D, KDM5A, KDM5C, KDM6B, KDM8, KDSR, KGD4, KHDC1,
KHDC1-AS1, KHDC4, KHDRBS1, KIAA0319L, KIAA0586, KIAA0753, KIAA1143, KIAA1191, KIAA1586, KIAA1671, KIAA1958, KIAA2013, KIF11, KIF14, KIF15, KIF18A, KIF18B, KIF20B, KIF22, KIF23, KIF23-AS1, KIF2A, KIF2C, KIF3B, KIF4A,
KIF9, KIFC1, KIN, KITLG, KLF11, KLF16, KLHDC10, KLHDC2, KLHDC4, KLHL18, KLHL20, KLHL25, KLHL27, KLHL28, KLHL42, KLHL9, KLRG1, KMT2B, KMT2D, KMT2E, KMT5A, KMT5B, KNL1, KNOP1, KNTC1,
KPNA6, KPNB1, KPNB1-DT, KRABD2, KRABD4, KRIT1, KRR1, KRT10, KRT10-AS1, KRT17, KRT18, KRT27, KRT7, KRT8, KRT80, KRTCAP2, KTI12, KXD1, KYAT1, KYAT3, L2HGDH, L3HYPDH, L3MBTL1, L3MBTL2, LACC1,
LACTB2-AS1, LAMA4, LAMC1, LAMP1, LAMTOR2, LAMTOR3, LAMTOR4, LAMTOR5, LAMTOR5-AS1, LANCL2, LAPTM4A, LARP1, LARP4, LARP7, LARS1, LARS2, LAS1L, LATS1, LATS2, LCMT1, LCMT1-AS1, LCMT2, LCN2, LCNL1, LCOR,
LDAF1, LDAH, LDHA, LDHB, LDLR, LEKR1, LEMD2, LEMD3, LENG8, LENG8-AS1, LENG9, LEO1, LETMD1, LGALS1, LGR4, LHFPL5, LHPP, LIAS, LIFR, LIG4, LIMA1, LIMK2, LIN37, LIN54, LINC-PINT,
LINC00240, LINC00339, LINC00355, LINC00467, LINC00472, LINC00473, LINC00601, LINC00662, LINC00667, LINC00680, LINC00853, LINC00886, LINC00910, LINC00921, LINC00941, LINC01011, LINC01012, LINC01132, LINC01275, LINC01278, LINC01350, LINC01366, LINC01426, LINC01433, LINC01504,
LINC01537, LINC01547, LINC01569, LINC01572, LINC01600, LINC01619, LINC01635, LINC01776, LINC01844, LINC01913, LINC01970, LINC01992, LINC02166, LINC02243, LINC02259, LINC02366, LINC02434, LINC02453, LINC02577, LINC02615, LINC02739, LINC02831, LINC02846, LINC02901, LINC02987,
LINC03009, LINC03011, LINC03100, LIPH, LIPT1, LIX1L-AS1, LLGL2, LLPH, LLPH-DT, LMAN1L, LMAN2, LMBR1, LMBRD1, LMBRD2, LMF2, LMNA, LMNB1, LMNB1-DT, LMNB2, LMO7, LMTK3, LNP1, LOC100130612, LOC100287290, LOC100288637,
LOC100419318, LOC100505942, LOC100507250, LOC100996437, LOC101926907, LOC101927572, LOC101927588, LOC101927661, LOC101928053, LOC101929270, LOC101929408, LOC101929566, LOC101929609, LOC102724929, LOC105274304, LOC105369167, LOC105369885, LOC105370103, LOC105370777, LOC105371083, LOC105371773, LOC105371856, LOC105372165, LOC105372295, LOC105372430,
LOC105372480, LOC107984643, LOC107986277, LOC112268136, LOC122526780, LOC124900275, LOC124900339, LOC124900364, LOC124900430, LOC124900554, LOC124902280, LOC124902453, LOC124902769, LOC124902827, LOC124903031, LOC124903629, LOC124904039, LOC124904154, LOC124904695, LOC124904890, LOC124904917, LOC124906892, LOC124907725, LOC127814295, LOC388282,
LOC389602, LOC646012, LOC730098, LOH12CR2, LONP1, LONP2, LONRF3, LOX, LOXL2, LPAR5, LPCAT1, LPCAT4, LPP, LPXN, LRFN3, LRFN4, LRIG2, LRIG2-DT, LRP10, LRP2BP, LRP3, LRP6, LRRC23, LRRC28, LRRC3,
LRRC36, LRRC37A5P, LRRC41, LRRC45, LRRC46, LRRC47, LRRC49, LRRC51, LRRC57, LRRC58, LRRC59, LRRC61, LRRC8A, LRRIQ3, LRSAM1, LRWD1, LSG1, LSM1, LSM2, LSM4, LSM5, LSM8, LSR, LTA4H, LTAP1,
LTBP3, LTBR, LTN1, LTO1, LTV1, LUC7L, LUC7L2, LUC7L3, LUCAT1, LURAP1L-AS1, LXN, LY6S-AS1, LYAR, LYPD5, LYPLA1, LYPLA2, LYRM1, LYRM2, LYRM7, LYSET, LYSMD1, LYSMD3, LZIC, LZTFL1, M6PR,
MACROD1, MAD2L1, MAD2L1BP, MADD, MAEA, MAF1, MAGED1, MAGEF1, MAGIX, MAGOH, MAGOH-DT, MAGOHB, MAIP1, MAK16, MAL2, MALAT1, MAML1, MAN1A2, MAN1B1, MAN1B1-DT, MAN2A2, MAN2C1, MANBAL, MANF, MAP1A,
MAP1LC3B, MAP1S, MAP2K1, MAP2K3, MAP2K5, MAP2K5-DT, MAP3K13, MAP3K14, MAP3K6, MAP3K7, MAP3K8, MAP4K2, MAP4K3, MAPDA, MAPK13, MAPK14, MAPK1IP1L, MAPK3, MAPK7, MAPK8IP3, MAPKAP1, MAPKAPK3, MAPKAPK5, MAPKAPK5-AS1, MAPRE2,
MARCHF5, MARCHF6, MARCHF6-DT, MARCHF8, MARCOL, MARF1, MARK2, MARK4, MARS1, MARVELD2, MASCRNA, MAST2, MASTL, MAT2A, MAT2B, MATR3, MAZ, MBD1, MBD2, MBD3L1, MBD5, MBD6, MBIP, MBNL1-AS1, MBOAT7,
MBTD1, MBTPS2, MCAM, MCAT, MCCC2, MCEE, MCFD2, MCL1, MCM10, MCM3, MCM3AP, MCM4, MCM5, MCM6, MCM7, MCM8, MCMBP, MCPH1, MCPH1-DT, MCRIP1, MCRIP2, MCRS1, MCTS1, MCTS2, MCUR1,
MDC1, MDH1, MDH1B, MDH2, MDM4, MDN1, MEAF6, MECR, MED1, MED10, MED11, MED13, MED14, MED15, MED16, MED17, MED18, MED19, MED22, MED23, MED28, MED28-DT, MED29, MED30, MED31,
MED4, MED6, MED7, MED8, MEF2A, MEGF8, MEIG1, MEIS1, MEIS2, MELK, MEMO1, MEN1, MEPCE, METAP2, METTL13, METTL14, METTL14-DT, METTL15, METTL17, METTL18, METTL21A, METTL25, METTL25B, METTL26, METTL2A,
METTL2B, METTL3, METTL4, METTL5, METTL6, METTL9, MEX3A, MEX3C, MFAP1, MFAP3, MFF, MFF-DT, MFN1, MFN2, MFSD1, MFSD12, MFSD8, MGAT1, MGAT2, MGLL, MGME1, MGRN1, MGST1, MGST2, MIA3,
MIB1, MIB2, MICA, MICB, MICOS10, MICOS10-DT, MICOS13, MICU2, MID1, MIDEAS, MIDN, MIEF1, MIEN1, MIER1, MIF4GD, MIF4GD-DT, MIGA1, MIGA2, MIMS1, MINCR, MINDY1, MINDY2, MINDY2-DT, MINDY3, MINPP1,
MIOS, MIPEP, MIR1289-1, MIR1302-3, MIR133A1HG, MIR153-1, MIR1538, MIR17HG, MIR191, MIR194-1, MIR22HG, MIR3124, MIR3143, MIR3193, MIR320A, MIR3646, MIR3678, MIR3913-1, MIR3928, MIR3973, MIR4453HG, MIR4458HG, MIR4512, MIR4515, MIR4519,
MIR4530, MIR4638, MIR4664, MIR4727, MIR4733, MIR4734, MIR4754, MIR4757, MIR4999, MIR5091, MIR5188, MIR638, MIR6781, MIR6790, MIR6853, MIR7-3HG, MIR762HG, MIS12, MIS18BP1, MITD1, MKI67, MKKS, MKLN1, MKLN1-AS, MKNK1,
MKNK2, MKRN1, MKRN2, MKRN3, MKS1, MLEC, MLF2, MLH1, MLH3, MLLT6, MLST8, MLX, MMADHC, MMUT, MNAT1, MNT, MOAP1, MOB3C, MOB4, MOCS3, MOGS, MON1B, MON2, MORC2, MORC3,
MORN1, MORN2, MORN5, MOSPD3, MPC2, MPDU1-AS1, MPHOSPH10, MPHOSPH6, MPLKIP, MPPE1, MPV17, MPZL3, MRE11, MRFAP1, MRM1, MRM2, MROH1, MROH8, MRPL1, MRPL10, MRPL11, MRPL12, MRPL13, MRPL16, MRPL17,
MRPL20, MRPL20-AS1, MRPL21, MRPL24, MRPL27, MRPL28, MRPL3, MRPL30, MRPL33, MRPL34, MRPL38, MRPL39, MRPL4, MRPL40, MRPL43, MRPL44, MRPL46, MRPL47, MRPL48, MRPL51, MRPL52, MRPL53, MRPL54, MRPL58, MRPL9,
MRPS10, MRPS11, MRPS12, MRPS15, MRPS16, MRPS18A, MRPS18B, MRPS18C, MRPS2, MRPS21, MRPS22, MRPS23, MRPS26, MRPS30, MRPS30-DT, MRPS31, MRPS31P5, MRPS33, MRPS34, MRPS7, MRRF, MRTFA, MSANTD2, MSANTD2-AS1, MSANTD3,
MSH3, MSH6, MSL3, MSMP, MSRB1, MST1, MST1R, MT-CYB, MT-ND6, MT-RNR1, MT-RNR2, MT-TA, MT-TC, MT-TE, MT-TN, MT-TP, MT-TT, MT-TV, MT-TY, MT2A, MTA2, MTAP, MTBP, MTCH1, MTCH2,
MTCO3P12, MTERF1, MTERF4, MTF1, MTF2, MTFR1L, MTFR2, MTG1, MTG2, MTHFD1, MTHFD2L, MTHFR, MTHFS, MTIF2, MTIF3, MTMR10, MTMR12, MTMR14, MTMR2, MTMR4, MTMR9, MTMR9LP, MTNAP1, MTND5P11, MTOR,
MTPN, MTR, MTRES1, MTRF1, MTRF1L, MTTP, MTX1, MTX2, MTX3, MUC12-AS1, MUL1, MUS81, MUTYH, MVB12A, MXD3, MYADM, MYBBP1A, MYBL1, MYC, MYCBP, MYG1, MYH9, MYH9-DT, MYL11, MYL12-AS1,
MYL12A, MYL12B, MYL5, MYL6B, MYNN, MYO10, MYO18A, MYO19, MYO1B, MYO1C, MYO1E, MYO1G, MYO9B, MYOF, MZF1, MZT1, N4BP1, N4BP2, N4BP2L2, N4BP3, NAA20, NAA35, NAA40, NAA50, NAA60,
NABP2, NACA, NADK, NAGK, NAGLU, NAGPA, NAIF1, NANOS3, NAPA, NAPEPLD, NARF, NARF-AS2, NARS1, NASP, NAT10, NAT9, NAXD, NAXE, NBAS, NBDY, NBPF11, NBR2, NCAPD2, NCAPD3, NCAPG,
NCAPH2, NCBP2, NCBP2AS2, NCBP3, NCDN, NCKAP1, NCOA2, NCOA3, NCOA6, NCOA7, NCOR1, NCSTN, NDC1, NDC80, NDE1, NDEL1, NDFIP2-AS1, NDOR1, NDRG1, NDST4, NDUFA12, NDUFA13, NDUFA2, NDUFA8, NDUFAB1,
NDUFAF1, NDUFAF3, NDUFAF4, NDUFAF5, NDUFAF7, NDUFAF8, NDUFB10, NDUFB10P2, NDUFB3, NDUFB5, NDUFB6, NDUFB7, NDUFB9, NDUFC1, NDUFC2, NDUFC2-KCTD14, NDUFS1, NDUFS2, NDUFS3, NDUFS5, NDUFS7, NDUFV2-AS1, NDUFV3, NEAT1, NECAB3,
NECAP1, NECAP2, NECTIN2, NEDD1, NEDD4, NEDD8, NEDD8-MDP1, NEK11, NEK3, NEK6, NEK8, NEK9, NELFB, NELFCD, NELFE, NELL2, NEMP1, NEMP2, NEMP2-DT, NEPRO-AS1, NES, NEU3, NEURL2, NF1, NF2,
NFAT5, NFATC2IP, NFE2, NFE2L1, NFE2L1-DT, NFE2L2, NFKB2, NFKBIA, NFKBID, NFKBIE, NFKBIL1, NFS1, NFX1, NFYA, NGDN, NGLY1, NGRN, NHLRC3, NIBAN2, NIF3L1, NIFK-AS1, NINJ2, NIP7, NIPA1, NIPA2,
NIPBL, NIPSNAP3A, NIT1, NKAP, NKAPD1, NKIRAS1, NKIRAS2, NKTR, NLK, NMD3, NME1, NME1-NME2, NME6, NME7, NMNAT1, NMRAL1, NMT1, NNMT, NNT, NOA1, NOAZFP, NOC2L, NOC3L, NOL10, NOL11,
NOL12, NOL3, NOL4L, NOL6, NOL7, NOL8, NOLC1, NOM1, NONO, NOP10, NOP14, NOP16, NOP2, NOP56, NOP58, NOPCHAP1, NORAD, NOSIP, NOSTRIN, NOX5, NOXA1, NPAS2, NPAT, NPC1, NPHP3,
NPHP3-ACAD11, NPL, NPLOC4, NPM3, NPR1, NPRL2, NPW, NQO1, NQO1-DT, NQO2, NQO2-AS1, NR1H2, NR1H3, NR2C2, NR2F2, NR2F2-AS1, NR4A1, NR4A1AS, NR4A2, NR4A3, NR6A1, NRBF2, NREP, NRG2, NRG4,
NRM, NRP1, NSA2, NSFL1C, NSG2, NSL1, NSMCE1, NSMCE1-DT, NSMCE2, NSRP1, NSUN2, NSUN3, NSUN4, NSUN5, NSUN6, NT5C, NT5C3A, NT5DC3, NTAN1, NTAQ1, NTHL1, NTMT1, NTPCR, NUB1, NUBP1,
NUBP2, NUCB1, NUCB2, NUCLEOLIN, NUDCD1, NUDCD2, NUDCD3, NUDT1, NUDT13, NUDT17, NUDT2, NUDT21, NUDT4, NUDT5, NUDT7, NUDT8, NUF2, NUFIP2, NUMA1, NUP107, NUP153, NUP155, NUP160, NUP188, NUP205,
NUP210, NUP214, NUP35, NUP37, NUP42, NUP50, NUP50-DT, NUP54, NUP58, NUP85, NUP88, NUTM1, NVL, NXF1, NXT1, NXT2, OARD1, OAZ3, OCEL1, OCIAD1, ODAD1, ODAD3, ODAD4, ODF2, ODF2L,
ODR4, OFD1, OGFOD1, OGFOD2, OGG1, OGT, OLFM1, OLMALINC, OMA1, OPA1, OPA3, OPHN1, OPN3, OR2T33, ORC1, ORC2, ORC3, ORC4, ORC5, ORMDL1, OS9, OSBP, OSBPL10, OSBPL5, OSBPL7,
OSBPL9, OSER1, OSER1-DT, OSGEP, OSGEPL1, OSGEPL1-AS1, OSGIN1, OSGIN2, OSMR, OST4, OSTM1, OTUB1, OTUD5, OTUD6B, OTUD6B-AS1, OTUD7B, OVCA2, OXA1L, OXA1L-DT, OXLD1, OXNAD1, OXSM, P2RX6, P3H2, P4HA2,
P4HB, PAAF1, PABIR3, PABPC1, PACS2, PACSIN2, PAF1, PAFAH1B2, PAFAH2, PAIP1, PAIP2, PAK1, PAK1IP1, PALB2, PALS1, PAN2, PANK1, PANK2, PANK3, PANX1, PAPOLA, PAQR4, PARD6A, PARD6B, PARD6G-AS1,
PARG, PARGP1, PARK7, PARL, PARN, PARP16, PARP3, PARP8, PARPBP, PARS2, PARVA, PASK, PATJ, PATL2, PAXBP1, PAXBP1-AS1, PAXIP1, PBK, PC, PCBP1, PCBP1-AS1, PCBP2, PCCA, PCED1A, PCF11,
PCGF1, PCGF2, PCID2, PCIF1, PCLAF, PCM1, PCNP, PCSK7, PCTP, PCYT1A, PDAP1, PDCD10, PDCD11, PDCD2, PDCD6, PDCD6IP, PDCD7, PDCL, PDCL3, PDE11A, PDE3A, PDE4B, PDE4C, PDE4D, PDE6D,
PDF, PDIA4, PDIA6, PDLIM5, PDPK1, PDRG1, PDZD11, PDZD2, PEAK1, PEF1, PEMT, PER1, PER2, PES1, PET100, PEX1, PEX10, PEX12, PEX16, PEX2, PEX26, PEX3, PEX39, PEX6, PEX7,
PFDN1, PFDN2, PFDN5, PFKFB3, PFKFB3-AS1, PFKFB4, PFKM, PFN1, PFN2, PGAM1P5, PGAM5, PGAP3, PGAP4, PGBD4, PGGT1B, PGK1, PGLYRP2, PGM3, PGP, PGS1, PHACTR4, PHAX, PHB1, PHB2, PHF10,
PHF12, PHF14, PHF19, PHF20, PHF20L1, PHF23, PHF5A, PHF8, PHKA2, PHKB, PHKG2, PHLDA2, PHOSPHO2, PHRF1, PHTF2, PI4KA, PI4KB, PIBF1, PICALM, PICSAR, PIDD1, PIERCE1, PIERCE2, PIGA, PIGB,
PIGBOS1, PIGC, PIGF, PIGG, PIGH, PIGL, PIGM, PIGO, PIGO-AS1, PIGQ, PIGS, PIGT, PIGU, PIGV, PIGW, PIH1D1, PIH1D2, PIK3C2A, PIK3C3, PIK3CA, PIK3CA-DT, PIK3R2, PIK3R4, PIM2, PIM3,
PIMREG, PIN4, PIP4K2B, PIP4K2C, PIP5KL1, PIPOX, PISD, PITHD1, PITPNA-AS1, PIWIL2, PJA2, PKIB, PKIG, PKM, PKP2, PKP4-AS1, PLA2G12A, PLA2G15, PLA2G6, PLAA, PLAC8, PLAGL2, PLAU, PLCD3, PLD3,
PLEK2, PLEKHA8, PLEKHB2, PLEKHG2, PLEKHH3, PLEKHJ1, PLEKHM3, PLGRKT, PLK4, PLOD1, PLOD2, PLOD3, PLP2, PLPBP, PLPP5, PLPP6, PLRG1, PLS1, PLS3, PLSCR1, PLTP, PLXDC1, PLXNB1, PMEL, PMEPA1,
PMM1, PMPCA, PMS1, PMS2, PMS2CL, PMS2P3, PMVK, PNISR, PNKD, PNKP, PNN, PNO1, PNPLA1, PNPLA6, PNPLA8, PNRC2, POC1A, POFUT2, POGK, POGLUT1, POGZ, POLA1, POLA2, POLD4, POLDIP2
